retinal pigment epithelium development
Sus scrofa, Gene Ontology annotations

The progression of the retinal pigment epithelium over time, from its initial formation to the mature structure. The retinal pigment epithelium is the melanin-containing layer of cells between the retina and the choroid that absorbs scattered and reflected light and removes waste products produced by the photoreceptor cells.

Identifier: GO:0003406
Parent terms: is a epithelium development; part of retina development in camera-type eye
Aspect: biological process
Evidence codes: IEA electronic annotation

Genes annotated directly (2):
- TBC1D32 (TBC1 domain family member 32): involved in, IEA
- MED1 (mediator complex subunit 1): involved in, IEA
